Relations of Homo sapiens SYNRG in MSigDB transcription factor motif sets, through Pathway Commons

SYNRG has its expression controlled by AR; ARNT; ELK1; FOXI1; GABPA; GABPB1; GABPB2; MEIS1; MYC; MYCN; MYOD1; NFE2L1; PRRX2; REPIN1; SP1; SPI1; TEF; TFAP4; TLX2.